sensitive to arginine
Schizosaccharomyces pombe, PomBase single-locus phenotype annotations

A phenotype observed in the vegetative growth phase of the life cycle in which cells show increased sensitivity to L-arginine. Cells stop growing (and may die) at a concentration of L-arginine that allows wild type cells to grow.

Identifier: FYPO:0007560
Synonyms: decreased cell population growth in presence of arginine; hypersensitive to arginine; sensitive to arginine during vegetative growth; sensitive to L-arginine
Parent terms: is a increased sensitivity to chemical during vegetative growth

Genes whose perturbation gives this phenotype (1):
- SPOM_SPBC1652.02 (APC amino acid transporter): SPBC1652.02delta (deletion, cell growth assay) PMID:32896087
